Organism: Rattus norvegicus
Source: Rat Genome Database disease ontology annotations
Evidence codes: IDA direct assay; IEP expression pattern; IMP mutant phenotype; ISO sequence orthology; ISS sequence or structural similarity

Genes annotated directly (145):
- Abat (4-aminobutyrate aminotransferase): ISO PMID:6237280 | treatment, IMP PMID:152600
- Ache (acetylcholinesterase): ISO PMID:2953866
- Adipoq (adiponectin, C1Q and collagen domain containing): ISO PMID:19124532
- Agtr1a (angiotensin II receptor, type 1a): ISO PMID:8666063
- Aifm1 (apoptosis inducing factor, mitochondria associated 1): ISO from CTD PMID:12930891
- Apoa4 (apolipoprotein A4): ISO PMID:21297956
- Atf2 (activating transcription factor 2): ISO PMID:15878807
- Atf5 (activating transcription factor 5): ISO from CTD PMID:28861715
- Atrx (ATRX, chromatin remodeler): ISO PMID:22240898
- Bag1 (BAG cochaperone 1): treatment, ISO PMID:18400759
- Bax (BCL2 associated X, apoptosis regulator): IEP PMID:11299004 | treatment, IEP PMID:18938217
- Bche (butyrylcholinesterase): ISO PMID:2953866
- Bcl2 (BCL2, apoptosis regulator): IEP PMID:11299004
- Bdnf (brain-derived neurotrophic factor): ISO PMID:18093249; ISO PMID:19499586 | treatment, ISO PMID:17885687
- Casp3 (caspase 3): ISO PMID:15668790 | treatment, ISO PMID:10888929
- Casp8 (caspase 8): ISO PMID:10197541
- Casp9 (caspase 9): severity, ISO PMID:12095160
- Cat (catalase): IEP PMID:19445928
- Cebpa (CCAAT/enhancer binding protein alpha): ISO PMID:17213233 | treatment, ISO PMID:21651979
- Cebpb (CCAAT/enhancer binding protein beta): ISO PMID:14749423
- Chat (choline O-acetyltransferase): ISO PMID:16987871
- Cib1 (calcium and integrin binding 1): ISO PMID:24324398
- Cnr1 (cannabinoid receptor 1): ISO from CTD PMID:20929960
- Cnr2 (cannabinoid receptor 2): IDA PMID:19115380; ISO PMID:19115380
- Cntf (ciliary neurotrophic factor): IDA PMID:12040055 | treatment, ISO PMID:9121555
- Creb1 (cAMP responsive element binding protein 1): IEP PMID:16420411; ISO PMID:11967539
- Crebbp (CREB binding lysine acetyltransferase): ISO PMID:11264541 | disease progression, ISO PMID:20448484 | treatment, ISO PMID:19291221
- Ctsh (cathepsin H): ISO PMID:7561949
- Cycs (cytochrome c, somatic): severity, ISO PMID:12095160
- Diablo (diablo, IAP-binding mitochondrial protein): ISO from CTD PMID:12930891
- Dlg4 (discs large MAGUK scaffold protein 4): ISO PMID:24728190; ISO PMID:25568121
- Dnah6 (dynein, axonemal, heavy chain 6): treatment, ISO PMID:24282028
- Drd1 (dopamine receptor D1): IEP PMID:18815258; ISO PMID:12111832; ISO PMID:16905556
- Drd2 (dopamine receptor D2): ISO PMID:12111832; ISO PMID:16905556
- Drd3 (dopamine receptor D3): ISO PMID:12111832
- Drd5 (dopamine receptor D5): ISO PMID:12111832
- Dusp1 (dual specificity phosphatase 1): treatment, IMP PMID:23392662
- Dynlt1 (dynein light chain Tctex-type 1): treatment, ISO PMID:24282028
- E2f1 (E2F transcription factor 1): IEP PMID:18768156
- Egfr (epidermal growth factor receptor): ISO PMID:12890790
- Egr1 (early growth response 1): ISO PMID:12191502
- Eif2ak2 (eukaryotic translation initiation factor 2-alpha kinase 2): ISO PMID:11468270; ISO PMID:15567511
- Elk1 (ETS transcription factor ELK1): ISO PMID:20126313
- Ep300 (EP300 lysine acetyltransferase): ISO PMID:12586550
- F2 (coagulation factor II, thrombin): ISO PMID:21297956
- Faah (fatty acid amide hydrolase): ISO from CTD PMID:20929960
- Fas (Fas cell surface death receptor): ISO PMID:11054182
- Faslg (Fas ligand): ISO PMID:11054182
- Foxp1 (forkhead box P1): ISO PMID:16405510
- Gapdh (glyceraldehyde-3-phosphate dehydrogenase): ISO PMID:26268247
- Gdnf (glial cell derived neurotrophic factor): ISO from CTD PMID:16943855
- Git1 (GIT ArfGAP 1): ISO PMID:15383276
- Gja1 (gap junction protein, alpha 1): ISO PMID:10873295
- Glul (glutamate-ammonia ligase): ISO PMID:3159462; ISO PMID:6237280
- Gpx1 (glutathione peroxidase 1): ISO PMID:18588971
- Gpx6 (glutathione peroxidase 6): ISO PMID:18588971
- Grik2 (glutamate ionotropic receptor kainate type subunit 2): onset, ISO PMID:10522893
- Grin2a (glutamate ionotropic receptor NMDA type subunit 2A): ISO PMID:17409241 | onset, ISO PMID:15742215; ISO PMID:17569088
- Grin2b (glutamate ionotropic receptor NMDA type subunit 2B): ISO PMID:17409241 | onset, ISO PMID:15742215; ISO PMID:17569088
- Grm5 (glutamate metabotropic receptor 5): disease progression, ISO PMID:15306259 | treatment, ISO PMID:23489026; ISO PMID:24282028; ISO PMID:25160573
- Gsr (glutathione-disulfide reductase): treatment, IEP PMID:11490092
- Haao (3-hydroxyanthranilate 3,4-dioxygenase): IDA PMID:2527078
- Hap1 (huntingtin-associated protein 1): ISO PMID:22402331; ISO PMID:24324398 | onset, ISO PMID:18192679; ISO PMID:20512606
- Hdac1 (histone deacetylase 1): ISO PMID:22918830; ISO PMID:22965876
- Hdac3 (histone deacetylase 3): ISO PMID:22918830; ISO PMID:22965876
- Hdac7 (histone deacetylase 7): ISO PMID:21118817
- Hmgcr (3-hydroxy-3-methylglutaryl-CoA reductase): ISO PMID:17702587
- Hnmt (histamine N-methyltransferase): ISO PMID:21106039
- Hpca (hippocalcin): ISO PMID:19686238
- Hsf1 (heat shock transcription factor 1): ISO PMID:16051598; ISO PMID:19443488 | treatment, ISO PMID:24381308
- Hspa8 (heat shock protein family A (Hsp70) member 8): ISO PMID:22171050
- Htra2 (HtrA serine peptidase 2): ISO PMID:18662332
- Htt (huntingtin): IMP PMID:12620967; IMP PMID:22731249; ISO from OMIM; 7 more | onset, ISO PMID:8242074 | treatment, ISO PMID:17940007
- Ift57 (intraflagellar transport 57): ISO PMID:25989602
- Ift88 (intraflagellar transport 88): ISO PMID:25989602
- Igf1 (insulin-like growth factor 1): ISO PMID:23384443; ISO PMID:25140802 | treatment, ISO PMID:15371744
- Igf1r (insulin-like growth factor 1 receptor): ISO PMID:25140802
- Il6 (interleukin 6): treatment, ISO PMID:11860469
- Il6r (interleukin 6 receptor): treatment, ISO PMID:11860469
- Ip6k2 (inositol hexakisphosphate kinase 2): ISO from CTD PMID:21652713
- Itpr1 (inositol 1,4,5-trisphosphate receptor, type 1): IEP PMID:9761455; ISO PMID:19193873; ISO PMID:21145001
- Kdm5c (lysine demethylase 5C): ISO PMID:23872847
- L1cam (L1 cell adhesion molecule): ISO PMID:17093074
- Lep (leptin): IEP PMID:19573560
- Maoa (monoamine oxidase A): ISO from CTD PMID:21075085
- Maob (monoamine oxidase B): ISO from CTD PMID:21075085
- Map2 (microtubule-associated protein 2): ISO PMID:20092829
- Map3k5 (mitogen-activated protein kinase kinase kinase 5): ISO PMID:19646509 | onset, ISO PMID:18327563 | treatment, ISO PMID:19646509
- Mbp (myelin basic protein): IEP PMID:21906685
- Meg3 (maternally expressed 3): ISO PMID:22202438
- Mir132 (microRNA 132): ISO PMID:21035445
- Mir22 (microRNA 22): ISO PMID:21035445
- Mir222 (microRNA 222): ISO PMID:21035445
- Mir448 (microRNA 448): ISO PMID:21035445
- Mmp9 (matrix metallopeptidase 9): IEP PMID:21175737
- Msh2 (mutS homolog 2): onset, ISO PMID:12554681
- mt-Co2 (cytochrome c oxidase II, mitochondrial): severity, ISO PMID:20660112
- mt-Nd3 (NADH dehydrogenase 3, mitochondrial): IMP PMID:20480544
- Mtnr1a (melatonin receptor 1A): ISO PMID:21994366 | treatment, ISO PMID:21994366
- Napepld (N-acyl phosphatidylethanolamine phospholipase D): ISO PMID:23659592
- Ncor1 (nuclear receptor co-repressor 1): ISO PMID:10441327
- Nfe2l2 (NFE2 like bZIP transcription factor 2): IEP PMID:24008671
- Nfkb1 (nuclear factor kappa B subunit 1): severity, ISO PMID:11211235
- Ngfr (nerve growth factor receptor): ISO PMID:18093249
- Nog (noggin): treatment, ISO PMID:17885687
- Npy (neuropeptide Y): IEP PMID:1710657; ISO PMID:23697793 | onset, ISO PMID:24121255
- Npy2r (neuropeptide Y receptor Y2): onset, ISO PMID:24121255
- Nrf1 (nuclear respiratory factor 1): ISO PMID:20529956 | onset, ISO PMID:21595933
- Ogg1 (8-oxoguanine DNA glycosylase): ISO from CTD PMID:19857538
- Optn (optineurin): ISO PMID:22318854
- Parp1 (poly (ADP-ribose) polymerase 1): ISO PMID:15668790
- Pcp4 (Purkinje cell protein 4): ISO PMID:9697113
- Pde9a (phosphodiesterase 9A): treatment, IMP PMID:25315303
- Plcb3 (phospholipase C beta 3): ISO PMID:22917585
- Polr2a (RNA polymerase II subunit A): ISO PMID:20089533
- Ppard (peroxisome proliferator-activated receptor delta): ISS from MouseDO
- Ppargc1a (PPARG coactivator 1 alpha): IEP PMID:22813864; ISO PMID:17018277; ISO PMID:21651979; 1 more | onset, ISO PMID:19133136; ISO PMID:21211002; ISO PMID:21595933; 1 more | severity, ISO PMID:17018277; ISO PMID:21757867 | treatment, IDA PMID:21493629; ISO PMID:20736066
- Ppp1r1b (protein phosphatase 1, regulatory (inhibitor) subunit 1B): IEP PMID:18502785
- Ppp1r9a (protein phosphatase 1, regulatory subunit 9A): ISO PMID:20089533
- Ppp3ca (protein phosphatase 3 catalytic subunit alpha): ISO PMID:19733666
- Prkaa1 (protein kinase AMP-activated catalytic subunit alpha 1): ISO PMID:21768291
- Prkn (parkin RBR E3 ubiquitin protein ligase): ISO PMID:19464273
- Psmb9 (proteasome 20S subunit beta 9): ISO PMID:14684867
- Ptgs2 (prostaglandin-endoperoxide synthase 2): IMP PMID:21362433
- Qprt (quinolinate phosphoribosyltransferase): IDA PMID:2527078
- Rcan1 (regulator of calcineurin 1): ISO from CTD PMID:19270310
- Setdb1 (SET domain bifurcated histone lysine methyltransferase 1): ISO PMID:17142323
- Sin3a (SIN3 transcription regulator family member A): ISO PMID:10441327
- Sirt1 (sirtuin 1): ISO PMID:18538940; ISO PMID:22179316; ISO PMID:9949199
- Slc18a3 (solute carrier family 18 member A3): ISO PMID:16987871
- Slc1a2 (solute carrier family 1 member 2): ISO PMID:17409241; ISO PMID:9100675
- Slc29a1 (solute carrier family 29 member 1): ISO from CTD PMID:27567601
- Sod2 (superoxide dismutase 2): susceptibility, ISO PMID:11161607
- Srsf6 (serine and arginine rich splicing factor 6): ISO PMID:25038828
- Syne3 (spectrin repeat containing, nuclear envelope family member 3): ISO PMID:22202438
- Tbp (TATA box binding protein): severity, ISO PMID:12531510
- Tfam (transcription factor A, mitochondrial): ISO PMID:20529956; ISO PMID:21595933
- Timp2 (TIMP metallopeptidase inhibitor 2): ISO PMID:12614934
- Trip10 (thyroid hormone receptor interactor 10): ISO PMID:12604778
- Tug1 (taurine up-regulated 1): ISO PMID:22202438
- Ucp1 (uncoupling protein 1): ISO PMID:17055784 | treatment, ISO PMID:20561979
- Ucp2 (uncoupling protein 2): ISO PMID:23029535
- Xpo5 (exportin 5): ISO PMID:21035445
- Zdhhc13 (zDHHC palmitoyltransferase 13): ISS from MouseDO
- Zdhhc17 (zDHHC palmitoyltransferase 17): ISS from MouseDO

Shown not to apply (3):
- Npy : no association, ISO PMID:24121255
- Ppargc1a : no association, ISO PMID:19133136
- Hap1 : no association, ISO PMID:18192679; ISO PMID:22698993; ISO PMID:26000918

Further genes annotated to more specific terms (1):
- Prnp (prion protein)

Disease: Huntington's disease
A neurodegenerative disease that has material basis in autosomal dominant inheritance and is characterized by unwanted choreatic movements, behavioral and psychiatric disturbances and dementia and has material basis in expansion of CAG triplet repeats (glutamine) resulting in neuron degeneration affecting muscle coordination, cognitive abilities.
Identifier: DOID:12858
Synonyms: HD; Huntington's chorea; Huntington chorea; Huntington Chronic Progressive Hereditary Chorea; Huntington disease; juvenile Huntington disease
Parent terms: is a choreatic disease; is a dementia; is a cognitive disorder; is a basal ganglia disease; is a Nervous System Heredodegenerative Disorders
Child terms with annotated genes: Huntington's disease-like 1 (1)
